# cryptophthalmia

Organism: Rattus norvegicus
Source: Rat Genome Database disease ontology annotations
Evidence codes: ISO sequence orthology

A physical disorder characterized by ocular dysplasia with eyelid malformation.

Genes annotated directly (1):
- Frem2 (FRAS1 related extracellular matrix 2): ISO from ClinVar PMID:18203166

Further genes annotated to more specific terms (17):
- Adamts14 (ADAM metallopeptidase with thrombospondin type 1 motif, 14)
- Aipl1 (AIP like 1 HSP90 co-chaperone)
- Bclaf1 (BCL2-associated transcription factor 1)
- Borcs6 (BLOC-1 related complex subunit 6)
- Fras1 (Fraser extracellular matrix complex subunit 1)
- Frem1 (Fras1 related extracellular matrix 1)
- Frem2<fpl>
- Gnb5 (G protein subunit beta 5)
- Grip1 (glutamate receptor interacting protein 1)
- Lsm10 (LSM10, U7 small nuclear RNA associated)
- Med23 (mediator complex subunit 23)
- Mpc1 (mitochondrial pyruvate carrier 1)
- Myo18b (myosin XVIIIb)
- Odad1 (outer dynein arm docking complex subunit 1)
- Tlcd3a (TLC domain containing 3A)
- Wdr81 (WD repeat domain 81)
- Zxda (zinc finger, X-linked, duplicated A)

Identifier: DOID:0111716
Synonyms: cryptophthalmos
Parent terms: is a physical disorder; is a eyelid disease; is a Eye Abnormalities
Child terms with annotated genes: Fraser syndrome (18); isolated cryptophthalmia (2)
